peroxynitrite isomerase activity
Homo sapiens, Gene Ontology annotations

Catalysis of the reaction: peroxynitrite = nitrate.

Identifier: GO:0062213
Parent terms: is a isomerase activity
Aspect: molecular function
Evidence codes: IDA direct assay; IEA electronic annotation

Genes annotated directly (1):
- THAP4 (THAP domain containing 4): enables, IDA PMID:30524950; IEA
